STXBP1 (Homo sapiens): relations recorded in MSigDB transcription factor motif sets

STXBP1 has its expression controlled by E2F1; PAX3; SP1; TCF3.